Phenotype: Pulmonary arteriovenous malformation
Species: Homo sapiens
Database: Human Phenotype Ontology gene annotations
Description: Pulmonary arteriovenous malformation, a condition most commonly associated with hereditary hemorrhagic telangiectasia, is an abnormal communication between the pulmonary artery and pulmonary vein without an intervening capillary communication. HRCT images usually show a coarse spidery appearance of the peripheral vascular markings in the lungs. More specific findings are obtained in the pulmonary angiogram where the normally invisible capillary phase is replaced by irregular vascular channels bridging the peripheral branches of pulmonary arteries and veins.
Identifier: HP:0006548
Synonyms: Pulmonary AV malformation
Parent terms: is a Abnormality of the pulmonary vasculature; is a Arteriovenous malformation

Genes with this phenotype in their diseases (5):
- ACVRL1 (activin A receptor like type 1): telangiectasia, hereditary hemorrhagic, type 2 (OMIM:600376); Hereditary hemorrhagic telangiectasia (ORPHA:774, frequent)
- CAV1 (caveolin 1): partial lipodystrophy, congenital cataracts, and neurodegeneration syndrome (OMIM:606721, 1/2)
- ENG (endoglin): Hereditary hemorrhagic telangiectasia (ORPHA:774, frequent); telangiectasia, hereditary hemorrhagic, type 1 (OMIM:187300, 29/65)
- GDF2 (growth differentiation factor 2): Hereditary hemorrhagic telangiectasia (ORPHA:774, frequent)
- SMAD4 (SMAD family member 4): Hereditary hemorrhagic telangiectasia (ORPHA:774, frequent); juvenile polyposis/hereditary hemorrhagic telangiectasia syndrome (OMIM:175050, 7/10)
